sensitive to ethanol during vegetative growth (part 3 of 3)
Schizosaccharomyces pombe, PomBase single-locus phenotype annotations

A phenotype observed in the vegetative growth phase of the life cycle in which cells show increased sensitivity to ethanol. Cells stop growing (and may die) at a concentration of ethanol that allows wild type cells to grow.

Identifier: FYPO:0000842
Synonyms: hypersensitive to ethanol during vegetative growth; sensitive to ethyl alcohol during vegetative growth
Parent terms: is a increased sensitivity to chemical during vegetative growth

Genes whose perturbation gives this phenotype, continued:
- rgp1: rgp1delta (deletion, cell growth assay) PMID:37787768
- ell1 (RNA polymerase II transcription elongation factor Ell1): ell1delta (deletion, cell growth assay) PMID:37787768
- ubp9: ubp9delta (deletion, cell growth assay) PMID:37787768
- SPOM_SPAC1F8.08: SPAC1F8.08delta (deletion, cell growth assay) PMID:37787768
- rga6: rga6delta (deletion, cell growth assay) PMID:37787768
- php5: php5delta (deletion, cell growth assay) PMID:34984977; php5delta (deletion, cell growth assay) PMID:37787768
- ski3: ski3delta (deletion, cell growth assay) PMID:37787768
- pms1: pms1delta (deletion, cell growth assay) PMID:37787768
- elg1: elg1delta (deletion, cell growth assay) PMID:37787768
- tdh1: tdh1delta (deletion, cell growth assay) PMID:37787768
- tip1: tip1delta (deletion, cell growth assay) PMID:37787768
- mug72: mug72delta (deletion, cell growth assay) PMID:37787768
- sft2: sft2delta (deletion, cell growth assay) PMID:37787768
- pom2 (DYRK family protein kinase Pom2): pom2delta (deletion, cell growth assay) PMID:37787768
- rps1701: rps1701delta (deletion, cell growth assay) PMID:37787768
- fio1: fio1delta (deletion, cell growth assay) PMID:37787768
- emr1 (ermes regulator Emr1): emr1delta (deletion, cell growth assay) PMID:37787768
- his2: his2delta (deletion, cell growth assay) PMID:37787768
- gga22: gga22delta (deletion, cell growth assay) PMID:37787768
- nup132: nup132delta (deletion, cell growth assay) PMID:37787768
- sgf73: sgf73delta (deletion, cell growth assay) PMID:37787768
- met10: met10delta (deletion, cell growth assay) PMID:37787768
- mre11: mre11delta (deletion, cell growth assay) PMID:37787768
- his6: his6delta (deletion, cell growth assay) PMID:37787768
- trm8: trm8delta (deletion, cell growth assay) PMID:37787768
- nus1: nus1delta (deletion, cell growth assay) PMID:37787768
- rps403: rps403delta (deletion, cell growth assay) PMID:37787768
- SPOM_SPAC10F6.14C: SPAC10F6.14cdelta (deletion, cell growth assay) PMID:34984977; SPAC10F6.14cdelta (deletion, cell growth assay) PMID:37787768
- cbp1 (ARS-binding protein Cbp1): cbp1delta (deletion, cell growth assay) PMID:37787768
- bem46: bem46delta (deletion, cell growth assay) PMID:37787768
- rdl2: rdl2delta (deletion, cell viability assay) PMID:34984977
- alg9 (mannosyltransferase complex subunit Alg9): alg9delta (deletion, cell growth assay) PMID:37787768
- mme1: mme1delta (deletion, cell growth assay) PMID:37787768
- qcr2: qcr2delta (deletion, cell growth assay) PMID:37787768
- pef1: pef1delta (deletion, cell growth assay) PMID:34984977; pef1delta (deletion, cell growth assay) PMID:37787768
- gmh4: gmh4delta (deletion, cell growth assay) PMID:37787768
- ftp105: hid1delta (deletion, cell growth assay) PMID:34984977; hid1delta (deletion, cell growth assay) PMID:37787768
- zip1: zip1delta (deletion, cell growth assay) PMID:37787768
- elp4: elp4delta (deletion, cell growth assay) PMID:37787768
- uge1: uge1delta (deletion, cell growth assay) PMID:37787768
- ckk2: ckk2delta (deletion, cell growth assay) PMID:37787768
- mrs2 (magnesium ion transporter Mrs2): mrs2delta (deletion, cell growth assay) PMID:37787768
- mex67: mex67delta (deletion, cell growth assay) PMID:37787768
- clp1: clp1delta (deletion, cell growth assay) PMID:37787768
- his3: his3delta (deletion, cell growth assay) PMID:37787768
- eft202 (translation elongation factor 2 eft202): eft202delta (deletion, cell growth assay) PMID:37787768
- acp1: acp1delta (deletion, cell growth assay) PMID:37787768
- spc1: spc1delta (deletion, cell growth assay) PMID:37787768
- sip1: sip1delta (deletion, cell growth assay) PMID:37787768
- rad16: rad16delta (deletion, cell growth assay) PMID:37787768
- tea2: tea2delta (deletion, cell growth assay) PMID:37787768
- csi1: csi1delta (deletion, cell growth assay) PMID:37787768
- vps45 (vacuolar sorting protein Vps45): vps45delta (deletion, cell growth assay) PMID:37787768
- SPOM_SPNCRNA.941: SPNCRNA.236delta145-922 (partial_nucleotide_deletion, cell growth assay) PMID:34984977
- SPOM_SPAC8E11.05C: laa2delta (deletion, cell growth assay) PMID:37787768
- rqh1: rqh1delta (deletion, cell growth assay) PMID:37787768
- yos9: yos9delta (deletion, cell growth assay) PMID:37787768
- ski2: ski2delta (deletion, cell growth assay) PMID:37787768
- arg41: arg41delta (deletion, cell growth assay) PMID:37787768
- spc34: spc34delta (deletion, cell growth assay) PMID:37787768
- rex1: rex1delta (deletion, cell growth assay) PMID:37787768
- arb2: arb2delta (deletion, cell growth assay) PMID:37787768
- lcb4: lcb4delta (deletion, cell growth assay) PMID:37787768
- oct1: oct1delta (deletion, cell growth assay) PMID:37787768
- tom7: tom7delta (deletion, cell growth assay) PMID:37787768
- isu1: isu1delta (deletion, cell growth assay) PMID:37787768
- mss1: mss1delta (deletion, cell growth assay) PMID:37787768
- rpl901: rpl901delta (deletion, cell growth assay) PMID:37787768
- msc1: msc1delta (deletion, cell growth assay) PMID:37787768
- pmd1: pmd1delta (deletion, cell growth assay) PMID:37787768
- apq12: apq12delta (deletion, cell growth assay) PMID:37787768
- rps3001: rps3001delta (deletion, cell growth assay) PMID:37787768
- rpa12: rpa12delta (deletion, cell growth assay) PMID:37787768
- fic1: fic1delta (deletion, cell growth assay) PMID:37787768
- chp2 (heterochromatin (HP1) family chromodomain protein Chp2): chp2delta (deletion, cell growth assay) PMID:37787768
- thi201: thi201delta (deletion, cell growth assay) PMID:37787768
- rpl3802: rpl3802delta (deletion, cell growth assay) PMID:37787768
- SPOM_SPNCRNA.189: SPNCRNA.189delta (deletion, cell viability assay) PMID:34984977
- spe2: spe2delta (deletion, cell growth assay) PMID:37787768
- ppr1 (PPR repeat-containing protein Ppr1): ppr1delta (deletion, cell growth assay) PMID:37787768
- pus7 (pseudouridine synthase): pus7delta (deletion, cell growth assay) PMID:37787768
- rxt2: rxt2delta (deletion, cell growth assay) PMID:37787768
- mal3: mal3delta (deletion, cell growth assay) PMID:37787768
- mrf1: mrf1delta (deletion, cell growth assay) PMID:37787768
- leu3: leu3delta (deletion, cell growth assay) PMID:37787768
- sti1: sti1delta (deletion, cell growth assay) PMID:37787768
- klp5: klp5delta (deletion, cell growth assay) PMID:37787768
- elp1: elp1delta (deletion, cell growth assay) PMID:34984977
- trm44: trm44delta (deletion, cell growth assay) PMID:37787768
- SPOM_SPAC458.02C: SPAC458.02cdelta (deletion, cell growth assay) PMID:37787768
- tit1: tit1delta (deletion, cell growth assay) PMID:37787768
- naa38: naa38delta (deletion, cell growth assay) PMID:37787768
- SPOM_SPAC222.17: SPAC222.17delta (deletion, cell growth assay) PMID:37787768
- arx1: arx1delta (deletion, cell growth assay) PMID:37787768
- arg12 (argininosuccinate synthase): arg12delta (deletion, cell growth assay) PMID:37787768
- rps1101: rps1101delta (deletion, cell growth assay) PMID:37787768
- rpl3601: rpl3601delta (deletion, cell growth assay) PMID:37787768
- alg3: alg3delta (deletion, cell growth assay) PMID:37787768
- gyp1: gyp1delta (deletion, cell growth assay) PMID:37787768
- SPOM_SPAC13C5.04: SPAC13C5.04delta (deletion, cell growth assay) PMID:37787768
- cmc2: cmc1delta (deletion, cell growth assay) PMID:37787768
- meu29: meu29delta (deletion, cell growth assay) PMID:37787768
- scs7: scs7delta (deletion, cell growth assay) PMID:37787768
- hap2: hap2delta (deletion, cell growth assay) PMID:37787768
- cul3: cul3delta (deletion, cell growth assay) PMID:37787768
- SPOM_SPAC513.02: SPAC513.02delta (deletion, cell growth assay) PMID:37787768
- puf1: puf1delta (deletion, cell growth assay) PMID:37787768
- SPOM_SPBC1A4.04: SPBC1A4.04delta (deletion, cell growth assay) PMID:37787768
- rps401: rps401delta (deletion, cell growth assay) PMID:37787768
- tps1: tps1delta (deletion, cell growth assay) PMID:37787768; tps1delta (deletion, cell growth assay) PMID:10223994
- rad31: rad31delta (deletion, cell growth assay) PMID:37787768
- ipk1: ipk1delta (deletion, cell growth assay) PMID:37787768
- ckb2: ckb2delta (deletion, cell growth assay) PMID:37787768
- bqt3 (bouquet formation protein Bqt3): bqt3delta (deletion, cell growth assay) PMID:37787768
- gsk3: gsk3delta (deletion, cell growth assay) PMID:37787768
- sst6: sst6delta (deletion, cell growth assay) PMID:37787768
- saf5: saf5delta (deletion, cell growth assay) PMID:37787768
- rsc1 (RSC complex bromodomain subunit Rsc1): rsc1delta (deletion, cell growth assay) PMID:37787768
- rhp7: rhp7delta (deletion, cell growth assay) PMID:37787768
- apl4: apl4delta (deletion, cell growth assay) PMID:37787768
- SPOM_SPCP20C8.01C: SPCP20C8.01cdelta (deletion, cell growth assay) PMID:37787768
- vba2: vba2delta (deletion, cell growth assay) PMID:37787768
- gsk31: gsk31delta (deletion, cell growth assay) PMID:37787768
- ypa1: ypa1delta (deletion, cell growth assay) PMID:37787768
- eme1: eme1delta (deletion, cell growth assay) PMID:37787768
- ssr4: ssr4delta (deletion, cell growth assay) PMID:37787768
- kgd1 (alpha-ketoglutarate dehydrogenase): kgd1delta (deletion, cell growth assay) PMID:34984977; kgd1delta (deletion, cell growth assay) PMID:37787768
- pka1: pka1delta (deletion, cell growth assay) PMID:34984977; pka1delta (deletion, cell growth assay) PMID:37787768
- sap14: sap14delta (deletion, cell growth assay) PMID:37787768
- SPOM_SPBPB10D8.07C (transporter): ssu4delta (deletion, cell growth assay) PMID:37787768
- sea2: sea2delta (deletion, cell growth assay) PMID:37787768
- frp1: frp1delta (deletion, cell growth assay) PMID:37787768
- cbm1 (cellulose-binding domain-containing protein): cbm1delta (deletion, cell growth assay) PMID:37787768
- elp5: elp5delta (deletion, cell growth assay) PMID:37787768
- moc3: moc3delta (deletion, cell viability assay) PMID:34984977
- tom5: tom5delta (deletion, cell growth assay) PMID:37787768
- elp3: elp3delta (deletion, cell growth assay) PMID:34984977; elp3delta (deletion, cell growth assay) PMID:37787768
- toe1: toe1delta (deletion, cell growth assay) PMID:37787768
- vps29: vps29delta (deletion, cell growth assay) PMID:37787768
- gmh5 (alpha-1,2-galactosyltransferase): gmh5delta (deletion, cell growth assay) PMID:37787768
- ntp1: ntp1delta (deletion, cell growth assay) PMID:37787768
- pkl1: pkl1delta (deletion, cell growth assay) PMID:37787768
- SPOM_SPBC16H5.08C: SPBC16H5.08cdelta (deletion, cell growth assay) PMID:37787768
- ctr4: ctr4delta (deletion, cell growth assay) PMID:37787768
- tah18: tah18delta (deletion, cell growth assay) PMID:37787768
- new25: new25delta (deletion, cell growth assay) PMID:37787768
- ips1: ips1delta (deletion, cell growth assay) PMID:37787768
- mlh1: mlh1delta (deletion, cell growth assay) PMID:37787768
- sno1: sno1delta (deletion, cell growth assay) PMID:37787768
- SPOM_SPBC18E5.14C: SPBC18E5.14cdelta (deletion, cell growth assay) PMID:37787768
- csn2: csn2delta (deletion, cell growth assay) PMID:37787768
- SPOM_SPAC3H1.08C: SPAC3H1.08cdelta (deletion, cell growth assay) PMID:37787768
- coq10: coq10delta (deletion, cell growth assay) PMID:37787768
- rpl1702: rpl1702delta (deletion, cell growth assay) PMID:37787768
- gbs1: gbs1delta (deletion, cell growth assay) PMID:37787768
- SPOM_SPAC29B12.13: SPAC29B12.13delta (deletion, cell growth assay) PMID:37787768
- rnp24: rnp24delta (deletion, cell growth assay) PMID:37787768
- yox1: yox1delta (deletion, cell growth assay) PMID:37787768
- ept1: ept1delta (deletion, cell growth assay) PMID:37787768
- ssu72: ssu72delta (deletion, cell growth assay) PMID:37787768
- SPOM_SPAC4H3.03C: SPAC4H3.03cdelta (deletion, cell growth assay) PMID:37787768
- mub1: mub1delta (deletion, cell growth assay) PMID:37787768
- med13: med13delta (deletion, cell growth assay) PMID:37787768
- nop52: nop52delta (deletion, cell growth assay) PMID:37787768
- rox3: rox3delta (deletion, cell growth assay) PMID:37787768
- pas4: pas4delta (deletion, cell growth assay) PMID:37787768
- cdc13: cdc13-117 (amino_acid_mutation, Not assayed or wild type, cell growth assay) PMID:7845361
- pub1: pub1delta (deletion, cell growth assay) PMID:37787768; pub1delta (deletion, cell growth assay) PMID:29199950
- hip3: hip3delta (deletion, cell growth assay) PMID:37787768
- SPOM_SPBC1271.08C: SPBC1271.08cdelta (deletion, cell growth assay) PMID:37787768
- grn1: grn1delta (deletion, cell growth assay) PMID:37787768
- hac1: hac1delta (deletion, cell growth assay) PMID:37787768
- pxl1: pxl1delta (deletion, cell growth assay) PMID:37787768
- rps2401: rps2401delta (deletion, cell growth assay) PMID:37787768
- rga7: rga7delta (deletion, cell growth assay) PMID:37787768
- dia4: dia4delta (deletion, cell growth assay) PMID:37787768
- swd3: swd3delta (deletion, cell growth assay) PMID:37787768
- abz2: abz2delta (deletion, cell growth assay) PMID:37787768
- pas1 (cyclin Pas1): pas1delta (deletion, cell growth assay) PMID:37787768
- ade2: ade2delta (deletion, cell growth assay) PMID:37787768
- dml1: dml1delta (deletion, cell growth assay) PMID:37787768
- gos1: gos1delta (deletion, cell growth assay) PMID:37787768
- sen1: sen1delta (deletion, cell growth assay) PMID:37787768
- npp106: npp106delta (deletion, cell growth assay) PMID:37787768
- mus7: mus7delta (deletion, cell growth assay) PMID:37787768
- brc1: brc1delta (deletion, cell growth assay) PMID:37787768
- sbh1: sbh1delta (deletion, cell growth assay) PMID:37787768
- SPOM_SPBC21C3.12C: SPBC21C3.12cdelta (deletion, cell growth assay) PMID:37787768
- irc6: irc6delta (deletion, cell growth assay) PMID:37787768
- tps3: tps3delta (deletion, cell viability assay) PMID:34984977; tps3delta (deletion, cell growth assay) PMID:37787768
- hhp1: hhp1delta (deletion, cell growth assay) PMID:37787768
- alp7: alp7delta (deletion, cell growth assay) PMID:37787768
- SPOM_SPNCRNA.318 (ncRNA): SPNCRNA.318delta (deletion, cell viability assay) PMID:34984977
- SPOM_SPBC660.17C: SPBC660.17cdelta (deletion, cell growth assay) PMID:37787768
- bub3: bub3delta (deletion, cell growth assay) PMID:37787768
- SPOM_SPAC824.09C: age1delta (deletion, cell growth assay) PMID:37787768
- pfd4 (prefoldin subunit 4): pfd4delta (deletion, cell growth assay) PMID:37787768
- por1: por1delta (deletion, cell growth assay) PMID:37787768
- ght8: ght8delta (deletion, cell growth assay) PMID:37787768
- raf1: raf1delta (deletion, cell growth assay) PMID:37787768
- SPOM_SPCC16C4.04: pex26delta (deletion, cell growth assay) PMID:37787768
- css1: css1delta (deletion, cell growth assay) PMID:37787768
- hit1: hit1delta (deletion, cell growth assay) PMID:37787768
- cti1: cti1delta (deletion, cell growth assay) PMID:37787768
- pck2 (protein kinase C Pck2): pck2delta (deletion, cell growth assay) PMID:37787768
- csr102: csr102delta (deletion, cell growth assay) PMID:37787768
- med18: med18delta (deletion, cell growth assay) PMID:37787768
- alm1: alm1delta (deletion, cell growth assay) PMID:37787768
- SPOM_SPBC21B10.15: SPBC21B10.15delta (deletion, cell growth assay) PMID:37787768
- erf2: erf2delta (deletion, cell growth assay) PMID:37787768
- rei1: rei1delta (deletion, cell growth assay) PMID:37787768
- pro2 (glutamate 5-kinase): pro2delta (deletion, cell growth assay) PMID:37787768
- mug123: mug123delta (deletion, cell growth assay) PMID:37787768
- met1: met1delta (deletion, cell growth assay) PMID:37787768
- pwi1: pwi1delta (deletion, cell growth assay) PMID:37787768
- pik3: pik3delta (deletion, cell growth assay) PMID:37787768
- csm1: csm1delta (deletion, cell growth assay) PMID:37787768
- ecm33: ecm33delta (deletion, cell growth assay) PMID:37787768
- ptc2: ptc2delta (deletion, cell growth assay) PMID:37787768
- cho2: cho2delta (deletion, cell growth assay) PMID:37787768
- ubi1: ubi1delta (deletion, cell growth assay) PMID:37787768
- swd22 (Set1C-histone-H3K4 methyltransferase complex subunit Swd2): swd22delta (deletion, cell growth assay) PMID:37787768
- sec67: sec67delta (deletion, cell growth assay) PMID:37787768
- asl1: asl1delta (deletion, cell growth assay) PMID:37787768
- erv2: erv2delta (deletion, cell growth assay) PMID:37787768
- SPOM_SPBPB7E8.02 (PSP1 family protein): SPBPB7E8.02delta (deletion, cell growth assay) PMID:37787768
- SPOM_SPAC27E2.11C: SPAC27E2.11cdelta (deletion, cell growth assay) PMID:37787768
- slm9: slm9delta (deletion, cell growth assay) PMID:37787768
- rdp1: rdp1delta (deletion, cell growth assay) PMID:37787768
- vps38 (phophatidylinositol 3-kinase complex subunit Vps38): vps38delta (deletion, cell growth assay) PMID:37787768
- mug86: mug86delta (deletion, cell growth assay) PMID:37787768
- rpn10: rpn10delta (deletion, cell growth assay) PMID:37787768
- pof12: pof12delta (deletion, cell growth assay) PMID:37787768
- ace2: ace2delta (deletion, cell growth assay) PMID:37787768
- nmd5: nmd5delta (deletion, cell growth assay) PMID:37787768
- cuf1: cuf1delta (deletion, cell growth assay) PMID:37787768
- ppk18: ppk18delta (deletion, cell growth assay) PMID:37787768
- dsc2: dsc2delta (deletion, cell growth assay) PMID:37787768
- acl4: acl4delta (deletion, cell growth assay) PMID:37787768
- ker1: ker1delta (deletion, cell growth assay) PMID:37787768
- SPOM_SPBC18E5.09C: SPBC18E5.09cdelta (deletion, cell growth assay) PMID:37787768
- vps26: vps26delta (deletion, cell growth assay) PMID:37787768
- cdm1: cdm1delta (deletion, cell growth assay) PMID:37787768
- ogm4: ogm4delta (deletion, cell growth assay) PMID:37787768
- cys2: cys2delta (deletion, cell growth assay) PMID:37787768
- ymr1: ymr1delta (deletion, cell growth assay) PMID:37787768
- msd1: msd1delta (deletion, cell growth assay) PMID:37787768
- rpp103: rpp103delta (deletion, cell growth assay) PMID:37787768
- wis4: wis4delta (deletion, cell growth assay) PMID:37787768
- swd1 (Set1C complex subunit Swd1): swd1delta (deletion, cell growth assay) PMID:37787768
- sro7 (Lgl family protein): sro7delta (deletion, cell growth assay) PMID:37787768
- zip2: zip2delta (deletion, cell growth assay) PMID:37787768
- pcs60: pcs60delta (deletion, cell growth assay) PMID:37787768
- SPOM_SPBC18E5.10 (Fe-sulfur cluster assembly protein): SPBC18E5.10delta (deletion, cell growth assay) PMID:37787768
- uri1 (prefoldin-like protein): uri1delta (deletion, cell growth assay) PMID:37787768
- cdc2: cdc2-M55 (unknown, Not assayed or wild type, cell growth assay) PMID:7845361; cdc2-M26 (amino_acid_mutation, Not assayed or wild type, cell growth assay) PMID:7845361
- mam3: mam3delta (deletion, cell growth assay) PMID:37787768
- pdk1: pdk1delta (deletion, cell growth assay) PMID:37787768
- cbs2: cbs2delta (deletion, cell growth assay) PMID:37787768
- dpc13: dpc13delta (deletion, cell growth assay) PMID:37787768
- spp27: spp27delta (deletion, cell growth assay) PMID:37787768
- efc25: efc25delta (deletion, cell growth assay) PMID:37787768
- par2: par2delta (deletion, cell growth assay) PMID:37787768
- mtd1: mtd1delta (deletion, cell growth assay) PMID:37787768
- vps41 (HOPS complex subunit Vps41): vps41delta (deletion, cell growth assay) PMID:37787768
- SPOM_SPAC11D3.10: SPAC11D3.10delta (deletion, cell growth assay) PMID:37787768
- atp2: atp2delta (deletion, cell growth assay) PMID:37787768
- ppk6: ppk6delta (deletion, cell growth assay) PMID:37787768
- dad2: dad2delta (deletion, cell growth assay) PMID:37787768
- atg24: atg24delta (deletion, cell growth assay) PMID:37787768
- ubp8: ubp8delta (deletion, cell growth assay) PMID:37787768
- sif2: sif2delta (deletion, cell growth assay) PMID:37787768
- apm3: apm3delta (deletion, cell growth assay) PMID:37787768
- SPOM_SPBC1703.13C (inorganic phosphate transporter): mir1delta (deletion, cell growth assay) PMID:37787768
- asp1: asp1delta (deletion, cell growth assay) PMID:37787768
- dal81: dal81delta (deletion, cell growth assay) PMID:37787768
- ies2: ies2delta (deletion, cell growth assay) PMID:37787768
- rhp23: rhp23delta (deletion, cell growth assay) PMID:37787768
- eif21: eif21delta (deletion, cell growth assay) PMID:37787768
- hos2: hos2delta (deletion, cell growth assay) PMID:37787768
- rad9: rad9delta (deletion, cell growth assay) PMID:37787768
- SPOM_SPAC186.07C: SPAC186.07cdelta (deletion, cell growth assay) PMID:37787768
- fab1: fab1delta (deletion, cell growth assay) PMID:37787768
- SPOM_SPCC191.01 (uncharacterized protein): SPCC191.01delta (deletion, cell growth assay) PMID:37787768
- rnc1: rnc1delta (deletion, cell growth assay) PMID:37787768
- opy1: opy1delta (deletion, cell growth assay) PMID:37787768
- alp31: alp31delta (deletion, cell growth assay) PMID:37787768
- ppk38 (Ark1/Prk1 family protein kinase Ppk38): ppk38delta (deletion, cell growth assay) PMID:37787768
- SPOM_SPAC926.06C: SPAC926.06cdelta (deletion, cell growth assay) PMID:37787768
- dss1: dss1delta (deletion, cell growth assay) PMID:37787768
- yme1: yme1delta (deletion, cell growth assay) PMID:37787768
- cyc1: cyc1delta (deletion, cell growth assay) PMID:37787768
- pfd3: pfd3delta (deletion, cell growth assay) PMID:37787768
- nab2: nab2delta (deletion, cell growth assay) PMID:37787768
- rcm1: rcm1delta (deletion, cell growth assay) PMID:37787768
- SPOM_SPBC1861.05: SPBC1861.05delta (deletion, cell growth assay) PMID:37787768
- SPOM_SPBC23G7.10C: SPBC23G7.10cdelta (deletion, cell growth assay) PMID:37787768
- tfs1: tfs1delta (deletion, cell viability assay) PMID:34984977; tfs1delta (deletion, cell growth assay) PMID:37787768
- htr11: htr11delta (deletion, cell growth assay) PMID:37787768
- kri1: kri1delta (deletion, cell growth assay) PMID:37787768
- ilv5: ilv5delta (deletion, cell growth assay) PMID:37787768
- rpl4302: rpl4302delta (deletion, cell growth assay) PMID:37787768
- dad3: dad3delta (deletion, cell growth assay) PMID:37787768
- srb11: srb11delta (deletion, cell growth assay) PMID:37787768
- liz1: liz1delta (deletion, cell growth assay) PMID:37787768
- SPOM_SPBC21B10.08C: SPBC21B10.08cdelta (deletion, cell growth assay) PMID:37787768
- SPOM_SPAC14C4.10C: SPAC14C4.10cdelta (deletion, cell growth assay) PMID:37787768
- ago1: ago1delta (deletion, cell growth assay) PMID:37787768
- pgl1: pgl1delta (deletion, cell growth assay) PMID:37787768
- myo1: myo1delta (deletion, cell growth assay) PMID:37787768
- met16: met16delta (deletion, cell growth assay) PMID:37787768
- gid7: gid7delta (deletion, cell growth assay) PMID:37787768
- SPOM_SPAC4H3.17: SPAC4H3.17delta (deletion, cell growth assay) PMID:37787768
- mhf2: mhf2delta (deletion, cell growth assay) PMID:37787768
- osh41: osh41delta (deletion, cell growth assay) PMID:37787768
- pma2 (P3-type proton ATPase Pma2): pma2delta (deletion, cell growth assay) PMID:37787768
- ask1: ask1delta (deletion, cell growth assay) PMID:37787768
- pfd5: pfd5delta (deletion, cell growth assay) PMID:37787768
- arg5 (arginine specific carbamoyl-phosphate synthase subunit Arg5): arg5delta (deletion, cell growth assay) PMID:37787768
- arg11: arg11delta (deletion, cell growth assay) PMID:37787768
- rbd2: rbd2delta (deletion, cell growth assay) PMID:37787768
- dom34 (translation release factor eRF1 family protein): dom34delta (deletion, cell growth assay) PMID:37787768
- gsf1: gsf1delta (deletion, cell growth assay) PMID:37787768
- rpl3702: rpl3702delta (deletion, cell growth assay) PMID:37787768
- rad55 (DNA recombination mediator, RecA family ATPase Rad55/Rhp55): rad55delta (deletion, cell growth assay) PMID:37787768
- ppk16: ppk16delta (deletion, cell viability assay) PMID:34984977; ppk16delta (deletion, cell growth assay) PMID:37787768
- hse1: hse1delta (deletion, cell growth assay) PMID:37787768
- nup61: nup61delta (deletion, cell growth assay) PMID:37787768
- atp7: atp7delta (deletion, cell growth assay) PMID:37787768
- dal1: dal1delta (deletion, cell growth assay) PMID:37787768
- pet1: pet1delta (deletion, cell growth assay) PMID:37787768
- mtq2: mtq2delta (deletion, cell growth assay) PMID:37787768
- mto1: mto1delta (deletion, cell growth assay) PMID:37787768
- SPOM_SPCC622.14: SPCC622.14delta (deletion, cell growth assay) PMID:37787768
- thi4: thi4delta (deletion, cell growth assay) PMID:37787768
- gyp51: gyp51delta (deletion, cell growth assay) PMID:37787768
- dph3: dph3delta (deletion, cell growth assay) PMID:37787768
- ppr7: ppr7delta (deletion, cell growth assay) PMID:37787768
- erp2 (COPII-coated vesicle-associated protein Erp2/3/4): erp2delta (deletion, cell growth assay) PMID:37787768
- ctp1 (CtIP family endonuclease): ctp1delta (deletion, cell growth assay) PMID:37787768
- inh1: inh1delta (deletion, cell growth assay) PMID:37787768
- alg10: alg10delta (deletion, cell growth assay) PMID:37787768
- gpd2: gpd2delta (deletion, cell growth assay) PMID:34984977; gpd2delta (deletion, cell growth assay) PMID:37787768
- exo1: exo1delta (deletion, cell growth assay) PMID:37787768
- rpl2401: rpl2401delta (deletion, cell growth assay) PMID:37787768
- hem14: hem14delta (deletion, cell growth assay) PMID:37787768
- pha2: pha2delta (deletion, cell growth assay) PMID:37787768
- ptl1: ptl1delta (deletion, cell growth assay) PMID:37787768
- pvg3: pvg3delta (deletion, cell growth assay) PMID:37787768
- frp2: frp2delta (deletion, cell viability assay) PMID:34984977
- eap1: eap1delta (deletion, cell growth assay) PMID:37787768
- aha1: aha1delta (deletion, cell growth assay) PMID:37787768
- hip1 (histone chaperone Hip1): hip1delta (deletion, cell growth assay) PMID:37787768
- pre9: pre9delta (deletion, cell growth assay) PMID:37787768
- cox12: cox12delta (deletion, cell growth assay) PMID:37787768
- fbh1: fbh1delta (deletion, cell growth assay) PMID:37787768
- SPOM_SPBC651.04: SPBC651.04delta (deletion, cell growth assay) PMID:37787768
- etd1: etd1-1 (unknown, Not assayed or wild type, microscopy) PMID:15933715
- lcf1: lcf1delta (deletion, cell viability assay) PMID:34984977
- meu10: meu10delta (deletion, cell growth assay) PMID:37787768
- maa1: maa1delta (deletion, cell growth assay) PMID:37787768
- cdt2: cdt2delta (deletion, cell growth assay) PMID:37787768
- seh1 (GATOR2-SEACAT complex WD repeat subunit Seh1): seh1delta (deletion, cell growth assay) PMID:37787768
- cox19: cox19delta (deletion, cell growth assay) PMID:37787768
- rpl702: rpl702delta (deletion, cell growth assay) PMID:37787768
- dms1: dms1delta (deletion, cell growth assay) PMID:37787768
- rga8: rga8delta (deletion, cell growth assay) PMID:37787768
- btf3 (nascent polypeptide-associated complex beta subunit): btf3delta (deletion, cell growth assay) PMID:37787768
- nup60: nup60delta (deletion, cell growth assay) PMID:37787768
- san1: san1delta (deletion, cell growth assay) PMID:37787768
- rpm1: rpm1delta (deletion, cell growth assay) PMID:37787768
- asc1: asc1delta (deletion, cell growth assay) PMID:37787768
- plb3: plb3delta (deletion, cell growth assay) PMID:37787768
- ccq1 (shelterin complex HEAT repeat subunit Ccq1): ccq1delta (deletion, cell growth assay) PMID:37787768
- SPOM_SPAC27E2.12: SPAC27E2.12delta (deletion, cell growth assay) PMID:37787768
- sir1: sir1delta (deletion, cell growth assay) PMID:37787768
- png2: png2delta (deletion, cell growth assay) PMID:37787768
- pro1: pro1delta (deletion, cell growth assay) PMID:37787768
- rga4: rga4delta (deletion, cell growth assay) PMID:37787768
- myp2: myp2delta (deletion, cell growth assay) PMID:37787768
- uch2: uch2delta (deletion, cell growth assay) PMID:37787768
- fma1: fma1delta (deletion, cell growth assay) PMID:37787768
- sws1 (SWIM domain-containing Srs2-interacting protein 1): sws1delta (deletion, cell growth assay) PMID:37787768
- rpl1602: rpl1602delta (deletion, cell growth assay) PMID:37787768
- blt1: blt1delta (deletion, cell growth assay) PMID:37787768
- SPOM_SPAP27G11.14C: SPAP27G11.14cdelta (deletion, cell growth assay) PMID:37787768
- atg1801: atg1801delta (deletion, cell growth assay) PMID:37787768
- elf1: elf1delta (deletion, cell growth assay) PMID:37787768
